Gene list: Steatohepatitis
Species: Homo sapiens
Database: Enrichr library DisGeNET
Set type: genes associated with a disease
Resource: https://www.disgenet.org

Genes (568):
PIK3CG, ENPP1, CA3, MIR33A, GNE, LECT2, ATM, IKBKG, DPP4, SIK2, IL6ST, BIRC3, ATRX, RIPK3, SGSM3, CCR2, RAB40B, CCL2, STAT3, NCOA3, ADK, AMPD1, LMNA, MIR200A, LPL,
CLTC, MSTN, DECR1, DDOST, SREBF1, VEGFA, NCAN, XPR1, CEBPB, RNU1-1, DNASE2, APOA1, AP3B1, CETP, ZGPAT, MTOR, GABPA, XBP1P1, DDIT3, DGUOK, IL10, DHDDS, IFNA1, ANGPTL4, PPARGC1A,
ERN1, CAV1, BDNF, ABHD5, BAMBI, LGALS1, CD36, DCN, FASN, TFRC, PLPPR4, MIR126, EGFR, RBP4, MAPK3, NUS1, MARS1, MIR139, MPRIP, PTGS2, MFN2, TFAM, EPAS1, HTR2A, POC1A,
MIR122, LEP, MAP2K7, ALDH2, CYCS, ROBO3, HDAC3, BMS1, G0S2, SLC22A8, LDLR, SP1, FABP4, RETN, MIR15B, HNF1A, IL6, INSR, TRAF3, FAS, PRMT7, IL32, FBL, RMND1, LYPLAL1,
NSMCE2, CCAR2, CASP3, GPT, ABCA1, MAP3K7, INSIG1, DGAT2, PPP1R3A, PSMD10, FETUB, SORT1, AHCY, NR1H3, NR0B1, SERPINE1, ADIPOR2, LUM, HYCC1, PNPLA2, TGFA, HNF4A, DPYD, KLF11, ALDOB,
TP53, NR2C2, HNRNPA1P10, MIR375, SESN3, CMKLR1, IFNAR1, APOD, PPP1R3B, KLB, ETFA, F2R, GH1, GGT1, ERLIN1, ANXA1, CRP, NOCT, CREB1, IFNG, AHR, HADHA, SLC12A9, HAMP, KRT18,
EDN1, TPH1, AHSG, SERPINF1, MACROH2A1, CYP4F3, NAMPT, G6PC1, CXCR4, CD59, ACVR2B, MYC, LGALS3, ACTB, HAVCR2, CXCL8, SLC17A5, AFP, PRKAB1, MIR148B, ACADVL, PPARG, ATP8B1, FGF19, IRF3,
PSMA5, ST8SIA4, GGT2P, BMPER, TIPARP, HDAC9, GPIHBP1, MT1B, MIR503, DAPK3, HCA1, ACAT1, HPS1, NOX4, ZMPSTE24, ANGPT1, MAP3K5, GGTLC1, MTHFR, CBS, MBTPS1, STAB2, MIR384, PSME3, ACOT9,
SLC27A4, PAEP, SLC22A5, LARP1BP2, ATF4, SIRT3, HSF1, CPT1B, APOC4, FPR1, SELE, VNN1, GC, HP, RIGI, PPARA, UCP2, CD1D, LEPR, CYP3A4, GAPDH, HSPA5, ETFB, CHIT1, PIN1,
RNF125, LDLRAP1, PNPLA3, HILPDA, OGT, VLDLR, AMPD2, MALAT1, MOGAT2, HADH, LARS1, HGF, SFRP5, KLF15, EBP, MIR24-1, CLNK, GPR119, CERS6, LBP, SIRT6, AKR1B10, MTTP, XPO4, MSRA,
NR0B2, ST6GAL1, POMC, ATP5IF1, MIR130A, GORASP1, COL1A1, KHK, MFAP1, CNR1, GGTLC3, ACE2, BECN1, DHRS7, CCL4, STS, SART1, GDNF, AGPAT2, ANXA6, PIK3CB, EDEM1, CTF1, TLR8, EGR1,
MIR136, ADIPOQ, PAQR3, XBP1, MIR219A1, GPD1L, GIP, ACADM, EZH2, NR3C2, ATP6AP1, FBXW7, CNR2, COX15, ANGPTL3, MIR10B, GCKR, CD14, FOXA1, NREP, ATF3, PYCARD, GLRX, CYP19A1, PON1,
ELANE, HMGB1, SHC1, MIR451A, KHDRBS1, NLRP3, PDIA3, CXCR6, CNTF, CYP2E1, SIRT7, APOC3, CNBP, MIF, LPIN1, NR1H4, PGLYRP2, DHCR7, ATP7B, RARA, NPC1L1, NFKB1, AGT, SOD2, TYMP,
TNF, ACADL, ERCC2, CAVIN1, SYT1, IL1A, APPL1, GFER, CMAS, SGMS2, BBC3, SQSTM1, ITGA1, CD44, PDGFC, PEMT, HAS3, STAR, HHEX, PPIG, CXCL10, PTEN, CERS2, AGTR1, CHUK,
IL17A, CNDP2, DES, PCK2, NFE2L2, DDAH1, APOE, IFNA13, THEM5, MIR30C1, FFAR4, RNU6-392P, MIR134, STAM, CIDEC, TYMS, PNPLA6, MIR197, REG3G, GCK, FSTL3, APOA5, IGF1, BCS1L, IFNL3,
IRS2, FFAR1, MMP9, SAMM50, CASP8, SCD, TCF7L2, HADHB, CHPT1, MIR296, MIR34A, TRIM24, MIR154, ABCB6, XRCC4, IGF2, DGAT1, MLXIPL, PTMA, BSCL2, MIR192, NEIL1, SUGP1, CXCR2, WNK1,
MAS1, GPX1, SREBF2, LMF1, APOC1, BHMT, CPT2, ACAD9, PRMT3, SRA1, BCL2A1, NRG4, GPAM, MIR17, PIK3CD, FGF1, HMOX1, ABCG8, SLC4A1, CYP1B1, FADS2, TM6SF2, DLAT, GLB1, SLC13A5,
KRT23, KLF6, FABP1, LCOR, SLC2A2, HFE, FDFT1, LOC102724197, GCLC, PLAAT4, LOC102724560, ADRB3, CPT1A, GTF2H1, FOXO1, NUP62, SLC25A13, GPD1, SERPINA1, ADRB2, INS, FOXO3, APOB, ACOX1, SPP1,
GPX4, ACSL5, FGF21, AKT1, CEBPA, CWF19L1, IKBKB, PPARD, FUNDC2, NRIP1, PIK3CA, AR, CREG1, PLIN2, SPINT1, ERCC1, ABCG5, SOD1, THRB, LATS2, DCTN4, TBL1XR1, MEN1, AKT2, TGM2,
HSD17B4, MUC2, MIR150, DEPP1, EIF2AK3, APPL2, EEF1A2, CREB3L3, STK11, MIR183, ADIPOR1, SLC40A1, MIR410, PRKAA2, TBL1X, MT-ND6, FAM3B, ETFDH, HSP90B2P, PMM2, IL13RA2, FAT1, LINC01194, DLL4, CDKN1A,
MIR30C2, DUSP9, TLR4, TM7SF2, CAT, TBL1Y, DNMT1, LYRM4, NR1D1, BCL2, ACACA, CCND1, USP18, PRKAA1, RORA, STEAP4, TF, TGFB1, CYP7B1, POLD1, TARS2, F2, NR1I2, MAT1A, LRPPRC,
PCK1, MIR449C, TRPV1, LCN2, TNFRSF1A, MIR542, SERPINA6, MAP3K8, PCSK9, MAPK9, IRS1, SHBG, HM13, SMPD1, CREB3, NPC1, ART3, MT-CO1, POTEF, PQBP1, HNRNPA1, PLIN1, LPAR2, ATF6, SIRT1,
CYP2B6, IL1B, ALMS1, GGTLC4P, GGTLC5P, COL3A1, LIPE, RELA, IFNA2, UGT1A, ALB, GLP1R, ST14, LIPA, TXNIP, MAPK8, APRT, AGPAT1
